MARS2 (Homo sapiens): relations recorded in curated interaction databases

MARS2 interacts with ACSM5 (BioGRID) [PMID 33961781]; ALDOC (BioGRID) [PMID 26344197]; APP (BioGRID) [PMID 21832049]; BCKDHB (BioGRID) [PMID 33961781]; CDKN2C (BioGRID) [PMID 33961781]; CLPP (BioGRID) [PMID 31056398, 32628020]; CLUH (BioGRID) [PMID 33961781]; FAM219A (IntAct/BioGRID) [PMID 26186194, 28514442, 33961781]; FCGR2B (IntAct/BioGRID) [PMID 26186194, 28514442, 33961781]; GCDH (IntAct/BioGRID) [PMID 26186194, 28514442]; GCSAML (BioGRID) [PMID 33961781]; GPR182 (BioGRID) [PMID 33961781]; HINT2 (BioGRID) [PMID 33961781]; HROB (IntAct/BioGRID) [PMID 28514442, 33961781]; HSCB (IntAct/BioGRID) [PMID 28380382]; HSPD1 (IntAct/BioGRID) [PMID 28514442, 33961781]; MAG (BioGRID) [PMID 33961781]; MALSU1 (BioGRID) [PMID 33961781]; MAPT (BioGRID) [PMID 36634849]; MRPL4 (IntAct/BioGRID) [PMID 26186194, 28514442]; MTHFD1L (BioGRID) [PMID 33961781]; MTSS2 (BioGRID) [PMID 33961781]; MYL10 (BioGRID) [PMID 33961781]; NDUFB11 (BioGRID) [PMID 33961781]; NDUFS7 (IntAct/BioGRID) [PMID 28514442, 33961781].
MARS2 interacts with NHERF2 (BioGRID) [PMID 26344197]; OGT (BioGRID) [PMID 32994395]; OPTN (BioGRID) [PMID 33545068]; SIPA1L2 (BioGRID) [PMID 33961781]; SIRT3 (BioGRID) [PMID 33961781]; SMURF2 (IntAct/BioGRID) [PMID 28514442, 33961781]; SSC4D (BioGRID) [PMID 33961781]; SSX7 (BioGRID) [PMID 33961781]; STAU1 (BioGRID) [PMID 30948266]; TAFA2 (BioGRID) [PMID 33961781]; TRIM67 (BioGRID) [PMID 36215168]; TRUB2 (BioGRID) [PMID 33961781]; UQCRFS1 (BioGRID) [PMID 33961781]; YBEY (IntAct/BioGRID) [PMID 28514442]; YTHDC1 (BioGRID) [PMID 34048709].